Organism: Homo sapiens
Source: Enrichr library Enrichr Users Contributed Lists 2020
Set type: gene lists contributed by users
Resource: https://maayanlab.cloud/Enrichr

Genes (22):
ANKRD1, CSRP3, MMD2, MYBPC3, MYBPHL, MYH3, MYH6, MYL3, MYL4, MYL7, MYOZ2, NPPA, NPPB, NRAP, POPDC2, SLC22A1, SLITRK4, SLN, TNNC1, TNNI1, TNNI3, YIPF7

Set: e2f2 and polarity
